# aortic disease

Organism: Danio rerio
Source: Alliance of Genome Resources disease annotations
Further genes annotated only to more specific terms: 425
Evidence codes: IEA electronic annotation

An artery disease that is characterized by degeneration of the cells composing the aortic wall.

Associated genes (5):
- pcmt1 (protein-L-isoaspartate (D-aspartate) O-methyltransferase): marker via orthology, IEA based on Pcmt1 (Rno)
- smad4a (SMAD family member 4a): implicated via orthology, IEA based on SMAD4 (Hsa)
- smad4b (SMAD family member 4b): implicated via orthology, IEA based on SMAD4 (Hsa)
- vcam1b (vascular cell adhesion molecule 1b): marker via orthology, IEA based on Vcam1 (Rno)
- vwf (von Willebrand factor): marker via orthology, IEA based on Vwf (Rno)

Identifier: DOID:520
Synonyms: aortic diseases; aortic disorder; Aortopathy; disorder of the aorta; Familial Aortopathy
Parent terms: is a artery disease
Child terms with annotated genes: aortic dissection (8); aortic atherosclerosis (15); Marfan syndrome (35); aortic aneurysm (129); aortic valve disease (252); Aortic Arch Syndromes (16); Overriding Aorta (35)
